# cell septum assembly

Organism: Aspergillus nidulans FGSC A4
Source: Gene Ontology annotations
Aspect: biological process
Evidence codes: IGI genetic interaction; IMP mutant phenotype

The assembly and arrangement of a cellular component that is composed of peptidoglycan and often chitin in addition to other materials and usually forms perpendicular to the long axis of a cell or hypha. It grows centripetally from the cell wall to the center of the cell and often functions in the compartmentalization of a cell into two daughter cells.

Genes annotated directly (3):
- ANIA_08244 (protein snaD): acts upstream of or within, IGI with AspGD:ASPL0000062573 PMID:10821171
- ANIA_10635 (chromatin-binding protein CTF4): acts upstream of or within, IMP PMID:7489714; IMP PMID:9539424
- chsC: acts upstream of or within, IGI with AspGD:ASPL0000065260 PMID:15947204

Further genes annotated to more specific terms (5):
- chsA (chitin synthase class I)
- ANIA_03445 (putative chitin synthase activator (Chs3))
- rhoC
- ANIA_07562 (putative alpha-1,6-mannosyltransferase subunit)
- ANIA_02447 (protein artE)

Identifier: GO:0090529
Synonyms: cell septum assembly involved in cell cycle cytokinesis
Parent terms: is a cellular component assembly; is a cytokinetic process
Child terms with annotated genes: division septum assembly (6)
